# G-rich single-stranded DNA binding

Organism: Gallus gallus
Source: Gene Ontology annotations
Aspect: molecular function
Evidence codes: IEA electronic annotation

Binding to G-rich, single-stranded DNA.

Genes annotated directly (1):
- POT1 (protection of telomeres 1): enables, IEA

Identifier: GO:1990955
Parent terms: is a single-stranded DNA binding
